microRNA: gga-miR-146a-5p
Species: Gallus gallus
Database: miRDB v6.0
Method: targets predicted by MirTarget, scored from 50 to 100; a score above 80 is most likely real

Predicted targets, score 80 to 90 (41):
AIFM2, ARK2N, BEND4, CDIN1, CEP57, CMTM3, COQ8A, DEGS1, DNAAF9, EDN3, ERCC6L2, FBXW2, FUBP1, GIN1, HIPK3, IKBIP, INO80D, INSYN2A, LOC100859020, LOC101751874, LYPD1, MBNL1, MESDC1, MFAP3L, MYPN,
MYRIP, NFATC2, OTUD7A, PRSS12, RALGPS2, RBM15, RFX7, RNF4, RNPC3, SDF2L1, SGCB, SHISA1, SMIM15, SPOCK3, VSTM2A, WNT16

Predicted targets, score 90 to 100 (19):
NAPEPLD, MYSM1, TPD52L2, POU1F1, ZFYVE1, F2, DOT1L, SYNE3, NOVA1, CEP97, ZNF652, MMP16, VAMP7, HSFX2, LOC101750757, YOD1, STRBP, ZNF536, REL

Transcript models since retired from RefSeq, score 80 or more (40):
- XM_003643687
- XM_004938021
- XM_004938271
- XM_004942018
- XM_004949035
- XM_015277567
- XM_015279003
- XM_015279004
- XM_015279379
- XM_015279385
- XM_015279419
- XM_015279420
- XM_015280091
- XM_015283193
- XM_015283194
- XM_015283288
- XM_015283387
- XM_015283388
- XM_015285306
- XM_015285386
- XM_015285895
- XM_015285896
- XM_015286046
- XM_015286067
- XM_015290287
- XM_015292484
- XM_015292485
- XM_015292486
- XM_015292487
- XM_015292489
- XM_015292490
- XM_015295800
- XM_015295808
- XM_015295814
- XM_015295822
- XM_015295825
- XM_015296354
- XM_015298388
- XM_015299865
- XM_419527
